abolished anaphase-promoting complex-dependent protein catabolic process
Schizosaccharomyces pombe, PomBase single-locus phenotype annotations

A cellular process phenotype observed in the vegetative growth phase of the life cycle in which the occurrence of ubiquitin-dependent protein degradation with ubiquitin-protein ligation catalyzed by the anaphase-promoting complex, and mediated by the proteasome, is abolished.

Identifier: FYPO:0003593
Synonyms: abolished anaphase-promoting complex-dependent proteasomal ubiquitin-dependent protein catabolic process; abolished anaphase-promoting complex-dependent protein catabolic process during vegetative growth; abolished anaphase-promoting complex-dependent protein degradation; anaphase-promoting complex-dependent protein catabolic process abolished
Parent terms: is a abolished protein modification during vegetative growth; is a decreased anaphase-promoting complex-dependent protein catabolic process

Genes whose perturbation gives this phenotype (4):
- cdc13 (G2/M B-type cyclin Cdc13): cdc13delta1-67 (partial_amino_acid_deletion, Not assayed or wild type, Western blot assay) PMID:18331722
- cut23 (anaphase-promoting complex TPR lobe subcomplex subunit Apc8): cut23-P (amino_acid_mutation, Not assayed or wild type, microscopy) PMID:11777938
- mes1 (protein Mes1): mes1-DK (unknown, Not assayed or wild type, Western blot assay) PMID:18331722
- ubc11 (ubiquitin-conjugating enzyme E2-C Ubc11): ubc11-P93L (amino_acid_mutation, Not assayed or wild type, Western blot assay) PMID:23442800
